Organism: Gallus gallus
Source: Gene Ontology annotations
Aspect: biological process
Evidence codes: IBA biological aspect of ancestor; IEA electronic annotation; NAS non-traceable author statement

Genes annotated directly (6):
- NPHP3 (nephrocystin 3): involved in, IBA; IEA
- PRKX (protein kinase cAMP-dependent catalytic subunit PRKX): involved in, IEA
- LHX1 (LIM homeobox 1): involved in, NAS PMID:19450546
- EMX2 (empty spiracles homeobox 2): involved in, NAS PMID:19450546
- WNT4 (Wnt family member 4): involved in, NAS PMID:19450546
- A0A8V0XY91: involved in, IEA

Further genes annotated to more specific terms (29):
A0A8V1A7R6, AGTR2, BMP4, FGF1, FOXJ1, GATA3, GDNF, GREM1, HES1, HNF1B, HS3ST3A1, IRX1, IRX2, KIF26B, KLHL3, LGR4, LRRK2, NOG, OSR1, PAX2, PKD1, SALL1, SMO, SOX9, TCF21,
TMEM59L, WNK4, WNT11, WT1

GO term: kidney morphogenesis
Morphogenesis of a kidney. A kidney is an organ that filters the blood and excretes the end products of body metabolism in the form of urine.
Identifier: GO:0060993
Parent terms: is a animal organ morphogenesis; part of kidney development
Child terms with annotated genes: metanephros morphogenesis (13); regulation of kidney size (4); nephron morphogenesis (26); pronephros morphogenesis (1)
